Gene list: pd gene list
Species: Homo sapiens
Database: Enrichr library Enrichr Users Contributed Lists 2020
Set type: gene lists contributed by users
Resource: https://maayanlab.cloud/Enrichr

Genes (363):
ACAN, ACP5, ACVR1, ADAMTS20, ADAMTS5, ADAMTSL2, AGA, AGRN, ALDH1A2, ALKBH1, ALPL, ALX3, ALX4, AMPD3, ANKH, ANKRD11, ANO5, ANO6, ARL13B, ASPH, ASPN, ATL1, ATP7A, B9D1, BBS1,
BBS10, BBS2, BBS4, BBS5, BBS9, BHLHA9, BICD2, BLM, BMP1, BMP4, BMPER, BMPR1B, BRCA2, BRIP1, BSCL2, C2CD3, CANT1, CASR, CC2D2A, CCDC8, CD96, CDH3, CDON, CEP290, CHD7,
CHRND, CHST3, CHSY1, CLCN5, CLCN7, CNTNAP1, COG1, COL10A1, COL11A1, COL1A1, COL1A2, COL2A1, COL4A3, COL7A1, COL9A1, COL9A2, COL9A3, COMP, CPAP, CREBBP, CRIM1, CSPP1, CTSA, CUL7, CYP26A1,
CYP26B1, CYP27B1, DACT1, DAD1, DCTN1, DDR2, DHCR24, DHCR7, DHTKD1, DISP1, DKK1, DLX5, DLX6, DNASE1L2, DNM2, DNMT1, DOCK6, DYNC2H1, ECEL1, EFTUD2, EP300, ERBB3, ETV4, EVC, EVC2,
EVX2, EXT1, EXT2, FAH, FAM20C, FANCA, FANCD2, FANCE, FANCG, FANCI, FANCL, FANCM, FBLN1, FBN1, FBN2, FBXW4, FERMT3, FGD4, FGFR1, FGFR2, FGFR3, FHL1, FIG4, FIGN, FLNA,
FLNB, FMN1, FOXE1, FRAS1, FREM2, FSTL1, FUCA1, FUCA2, FURIN, FUZ, GALC, GALNS, GAN, GATA6, GDF3, GDF5, GLB1, GLI1, GLI2, GLI3, GNAS, GNB4, GNPAT, GNPTAB, GNPTG,
GORAB, GPR161, GRHL2, GRIP2, GSC, GUSB, HAND2, HDAC4, HEXA, HEXB, HK1, HOXA10, HOXC10, HOXD10, HOXD12, HOXD13, HPGD, HSPG2, IDH1, IDS, IDUA, IFT122, IFT140, IFT172, IFT54,
IFT56, IFT88, IGF2, IGF2R, IGFALS, IGHMBP2, IHH, IKBKG, INF2, INPP5D, INPP5E, INPPL1, IRS1, JAG2, KAT6B, KIAA0586, KIF1A, KIF1B, KIF7, LAMA5, LBR, LEMD3, LFNG, LMNA, LONP1,
LPIN2, LRP4, LRP5, LRP6, LRSAM1, LTBP2, MAN2B1, MAN2C1, MANBA, MAP4K4, MASP1, MBD4, MECOM, MED12, MEGF8, MFN2, MGP, MKS1, MTMR2, MYCN, MYH3, MYH8, MYO10, NABP2, NAGLU,
NF1, NOG, NOS3, NOTCH2, NPHP3, NPR2, NPR3, NSD1, NTRK1, NUBP1, OBSL1, OFD1, ORC6, P3H1, PAPSS2, PAX1, PAX3, PAX8, PAX9, PCNT, PDE3A, PDE4D, PDGFRA, PDGFRB, PIEZO2,
PIGT, PIGV, PIP5K1C, PLEKHG5, PLK4, PLOD2, PLOD3, PMP22, POC1A, POLR1C, POR, PORCN, POSTN, PRG4, PRICKLE1, PRKAR1A, PRRX2, PTCH1, PTK7, PTPN11, RAD51C, RARA, RASGRP2, RECQL4, REEP1,
RET, RIN2, ROBO3, ROR2, RPGRIP1L, RUNX2, RUNX3, SALL1, SALL4, SBDS, SBF1, SBF2, SC5D, SEC24D, SERPINH1, SETBP1, SETX, SFRP2, SGSH, SH3BP2, SH3TC2, SHH, SIK3, SKI, SLC12A6,
SLC26A2, SLC34A3, SLC35A3, SLC39A13, SLC5A1, SLC5A7, SLCO2A1, SMARCA4, SMARCAL1, SMC1A, SMOC1, SOX10, SOX11, SOX4, SOX6, SOX8, SOX9, SPRY4, SPTLC1, SULF1, SULF2, SURF1, TBX1, TBX15, TBX18,
TBX2, TBX3, TBX4, TBX6, TBXAS1, TCF7L1, TCIRG1, TCTN3, TDP1, TFG, THPO, TM7SF2, TMCO1, TMEM231, TMEM67, TNFRSF11B, TNNI2, TP63, TRAM2, TREM2, TRIB3, TRIM32, TRPS1, TTC21B, VCP,
VPS33B, WDPCP, WDR19, WDR35, WNK1, WNT1, WNT10A, WNT6, WNT7A, ZBTB16, ZEB1, ZIC2, ZMPSTE24
